Gene set: NGRN
Species: Homo sapiens
Database: Enrichr library BioPlex 2017
Set type: proteins that physically interact with the named protein or belong to its complex
Resource: http://bioplex.hms.harvard.edu/

Genes (24):
CDX1, CIRBP, DDX28, FASTKD2, FBXW11, HNRNPA1, HNRNPDL, MRPL39, MRPL4, MRPL42, NOP53, PPAN, PRDM5, RBM3, RBM42, RBMS3, RBMX, RPL6, RPL7, STRBP, TRA2A, ZC3H3, ZC3HAV1, ZNF324B
